Set: ZNF641 human tf ARCHS4 coexpression
Species: Homo sapiens
Database: Enrichr library ARCHS4 TFs Coexp
Set type: genes whose expression correlates most with the named gene across public RNA-seq samples
Resource: http://amp.pharm.mssm.edu/archs4

Genes (299):
GIMAP8, SLC22A14, MOB3A, RASSF2, C19orf38, WIPF1, ZNF445, RP11-64C12.3, AC018755.18, SIGLEC10, CARD6, VPS9D1, GOSR1, NFAM1, SIGLEC14, RP11-192H23.4, CFLAR, SEMA4D, ANKLE1, ATP1A4, HRCT1, SLC13A4, FMNL1, AQP9, ARHGAP25,
A1BG, FTO, NLRP12, CDC42SE1, GCA, FCGR3A, BTN3A1, SLC16A7, TLR2, NBEAL2, FGR, NAIP, TTC6, PPM1M, CTSS, LRRC25, TULP2, ZBTB8A, LILRA2, SORL1, ATM, DHRS4, ALOX5, ZNF786, PTPRJ,
FGL2, MGAT4C, GK5, SLC25A24P2, CCDC88B, PREX1, RPL23AP59, GPSM3, NLRP1, HEATR5A, FGD3, ADCY7, SMAP2, ARHGAP26, FAM177A1, FAR2P3, ACBD7, SPI1, AC005086.1, SPC25, NMNAT1, NAP1L6P, TREM1, GOLGA1, FCN1,
HERC2P8, PTPRC, CARD8, TLR1, RASGRP4, ARHGAP27, FPR1, PTAFR, C11orf21, C2CD3, OXLD1, BCL6, FBXL18, RASSF5, AKNA, LILRA6, OPHN1, NCK2, MGC2752, MANSC1, CPPED1, THEMIS2, KRT18P59, DNAI1, RPL12P4,
MPEG1, CXCR1, DPEP2, TMEM268, RPL29P25, SH3BP2, ITGAX, CD300LB, ADGRV1, FPR2, C5AR1, ADAM8, GYG2P1, HOXD9, RP13-130D24.1, ADAMTS12, CTC-543D15.1, HCK, CFP, WAS, EFNA2, XIAP, MEGF9, CCT6B, RP11-213G2.5,
SPATA6, GABPB2, CHST15, STAT6, DRC4, EEF1A1P3, PFN1P10, LUC7L, PIK3CD, XPO6, PITHD1, CASP8, SEMA5B, MMP25, RPS6KA5, ORC6, ZDHHC18, TRANK1, SMPD3, RP4-559A3.7, HCLS1, JAML, SINHCAFP2, R3HDM4, CEACAM3,
SLC25A41, KIN, IL17RA, ADGRG3, RASA4, LILRA5, DPY19L4, PROK2, MYO1F, AOAH, FRAT1, MNDA, CLASP1, C22orf23, TBC1D3JP, EVI2B, OR52K3P, SIRPB1, AL590235.1, ARHGAP22, CSF2RB, TLR8, AGMAT, RP13-726E6.2, MEFV,
NLRC4, N4BP2L2, SLC12A6, ALG1, TMEM154, PANO1, METTL21A, DENND3, ARRB2, ARHGAP45, SIGLEC9, MAP3K3, IQSEC1, CCDC146, EPHA8, DOCK8, PSTPIP1, TXNIP, FCAR, VSIR, AGO4, RP5-877J2.1, KIAA1755, PLBD1, FYB1,
RPSAP11, NCOA6, LILRB3, GVINP1, RP11-208P4.1, ABTB1, RP11-144C15.1, PEX26, PLXNC1, SEMA4F, ITGA1, GMIP, TNFRSF10C, MYO18B, TEKT2, ITM2B, ARSB, HERC2P5, ABCA7, FAXC, LPAR2, IL6R, GPR157, NOD2, INSC,
FFAR2, ZNF396, HIVEP1, SLC41A3, RGSL1, ADGRE3, NHSL2, ATG16L2, AKAP13, RESF1, PHF12, ARHGAP30, SLC9A4, NAAA, VPS4A, ADGRE2, SLC60A1, CFAP99, SIRPB2, SERPINH1P1, FRAT2, P2RY13, MTMR3, C16orf46, CCR3,
VNN2, VWA3A, ARHGAP9, SEPTIN7P2, FEM1A, SIGLEC5, CXCR2, TMEM63A, KCNS2, FAM81A, RPSAP26, SSH2, FAM157A, SLC11A1, SLC12A9, SLC25A3P1, RP11-1016B18.1, IGSF6, KRT17P2, TMEM71, TLR4, HPSE, SPMAP2, RP11-624J6.2, CLEC7A,
MXD1, ADPGK, GPR82, FCGR3B, NEK5, SASH1, HLA-E, NIBAN1, CTD-2576F9.1, GLT1D1, CYTH4, PYROXD2, C5AR2, LRRK2, LILRA1, IQCK, RNF149, PLCB2, NCF2, TLR6, RIPOR2, KCNJ15, TMEM233, PLEKHM1P1
